Organism: Drosophila melanogaster
Source: TFLink, small- and large-scale evidence

Targets (2):
- Dfd (Deformed)
- jing (jing)

Transcription factor: Deaf1 (Deformed epidermal autoregulatory factor-1)
